Organism: Homo sapiens
Source: ChEA3 tissue library, breast
Content: genes co-expressed with the factor in samples of this tissue

Co-expressed genes (300):
FASTKD3, COPB1, PPAT, LARP4, MED21, NAA25, SOCS4, HSP90B1, CHUK, ZMYM1, NUP153, AL109923.1, HSPD1, G2E3, OSBPL11, GTF2H1, SLC30A6, CHORDC1, NCKAP1, ZNF845, CEBPZ, ASNSD1, CTDSPL2, TAF2, ZNF184,
NANP, SMARCAD1, ABCE1, DLG1, FANCM, IPMK, RC3H2, SPTY2D1, COG6, AL022067.1, KIF18A, NCBP1, PHF6, FBXO3, RP11-420O16.2, NOC3L, NUP35, ZNF615, NUP160, POLR3B, ZBTB6, ATP13A3, SELENOI, OBI1, LRIF1,
CWC22, ZNF28, APAF1, SMIM13, TTK, TAF1B, LIN54, DNA2, TFAM, ZNF227, ZNF354C, ZNF286A, ICE1, DDIAS, CTD-2015B23.2, ZUP1, ZNF304, ZNF134, USP46, ARL5B, C5orf34, SUV39H2, SMARCA5, ZNF510, CD44,
TMEM184C, EIF5, GTF2A1, AC126365.1, PRIM2, RP11-536P16.4, ZNF140, CKAP2, MIER3, RNGTT, NAA50, UBA6, ZNF525, COX7B2, SPAST, VTA1, ZFR, PTPN11, TOPBP1, RPAP3, LVRN, CUL5, UTP15, BUB1B, EXOC5,
FIGNL1, STIL, HSPA14, PIK3C2A, WDR43, PARG, ITCH, BORA, ZNF468, IGHVII-44-2, RFC3, STRN, GNA13, PDHX, SUCLA2, RNF6, AC084219.2, WDR3, BLOC1S5-TXNDC5, CCDC138, PLK4, MTNAP1, ZNF616, CUL2, AQR,
RAG1, MPHOSPH9, GFM2, RP1-97D16.1, ZNF420, GTF3C4, MFAP3, ZBTB11, ZNF222, ZZZ3, ZNF625-ZNF20, NUDCD1, PSMC6, CAPRIN1, PPP1CC, RAD54B, DDX18, OTUD6B, ZBTB35, LRRC40, G3BP2, BLTP3B, WAPL, ZNF223, MSH2,
CCNT1, SBNO1, LTN1, ZBTB33, LIG4, ALKBH8, TRMT5, SSR1, NEDD1, ZNF180, DHX15, PDS5A, CANX, CCNJ, STAG1, RBM12, C4orf46, WDR47, OR2C3, ZNF35, WDHD1, CUL3, CHAC2, ARHGAP11A, PIK3R4,
PRKCI, ZNF816, MIS12, EED, CAND1, IDE, ATF1, PMS2, R3HCC1L, ARCN1, CENPQ, HS2ST1, DHX9, MSANTD4, LYSMD3, MANEA, DDX3X, ATP11B, ZNF484, SRFBP1, ZNF322, DDX20, AASDHPPT, NUP54, PKN2,
MAP4K3, DPPA2, CIP2A, ACTL6A, USP12, RLIG1, CKAP5, ZNF260, MIB1, ZNF77, CPSF2, ZNF280C, TARS1, RLF, ABCB10P4, ZNF569, WASHC4, ZNF132, CREB1, IGHVIII-38-1, CEP97, PDIA3, ALS2, ACAP2, STT3B,
SENP1, ZNF770, NUP107, ATR, SCYL2, MATR3, ZNF613, ERI1, BRCA2, CDKL2, HPRT1P1, PNO1, NUP50, ERCC6L, PARPBP, DNAJB14, RBAK, PLEKHA8, PAK1IP1, DPRX, BTBD10, ZNF8-ERVK3-1, PPP4R2, RNASEH1P1, PRMT3,
PRPSAP2, USP37, GINS1, CD2AP, FAR1, GTSF1, TWF1, TMED7, NEK7, ZNF654, SASS6, KIF11, NUDT21, GTF2E1, AGPAT5, GPN1, ALG10, DUXAP8, XPO1, XRCC5, TMEM38B, ZNF146, FKTN, GAS2L3, OPA1,
LRPPRC, B3GLCT, E2F8, SLC35F5, DSCC1, RP11-27I1.4, SOHLH2, PAPOLA, RMI1, PDIK1L, RAD18, BTF3L4P2, MAGT1, VPS35, MSH6, ZNF551, NUDT15, GTF3C3, ANKRD18EP, ZNF480, DENR, DLGAP5, POLQ, NFXL1, GTF2H3

Transcription factor: ZNF614 (zinc finger protein 614)
